Organism: Rattus norvegicus
Source: miEAA, miRWalk GO mature

microRNAs (1):
- rno-miR-133a-3p

microRNA set: GO0008234 cysteine type peptidase activity
